Organism: Homo sapiens
Source: TFLink, small- and large-scale evidence

Targets (1):
- EGR2 (early growth response 2)

Transcription factor: SCD5 (stearoyl-CoA desaturase 5)
